# GRACILE syndrome

Organism: Homo sapiens
Source: GenCC gene-disease validity submissions

Genes (1):
- BCS1L (BCS1 ubiquinol-cytochrome c reductase complex chaperone): strong (autosomal recessive, Labcorp Genetics (formerly Invitae)) PMID:12215968 PMID:21274865; supportive (autosomal recessive, Orphanet) PMID:12215968; definitive (autosomal recessive, G2P) PMID:12215968; strong (autosomal recessive, PanelApp Australia) PMID:17314340 PMID:24172246

Identifier: MONDO:0011308
